Organism: Escherichia coli K-12
Source: Gene Ontology annotations
Aspect: molecular function
Evidence codes: IBA biological aspect of ancestor; IDA direct assay; IEA electronic annotation; IMP mutant phenotype; RCA reviewed computational analysis; TAS traceable author statement

Genes annotated directly (24):
- narX: enables, IDA PMID:8473280; IEA; IBA
- CheA(L): enables, TAS PMID:9442881
- cpxA: enables, IDA PMID:16176121; IMP PMID:7883164; IDA PMID:9401031; IEA; 1 more
- uhpB: enables, IDA PMID:11739766; IEA; IBA
- torS: enables, IMP PMID:8809780; IEA; IBA
- atoS: enables, IDA PMID:18534200; IEA; IBA
- dcuS: enables, IDA PMID:12167640; IEA; IBA
- hprS: enables, IEA; RCA PMID:9205844
- evgS: enables, IDA PMID:9535079; IEA; IBA; RCA PMID:1289796
- barA: enables, IDA PMID:11022030; IDA PMID:20118252; IEA; IBA
- cusS: enables, IDA PMID:15522865; IEA
- narQ: enables, IMP PMID:8501030; IEA; IBA
- basS: enables, IDA PMID:8282725; IEA
- glrK (histidine kinase GlrK): enables, IDA PMID:32065419; IEA
- baeS: enables, IDA PMID:8282725; IEA; IBA
- qseC: enables, IEA; RCA PMID:11929534
- pyrS: enables, IMP PMID:23222720; IEA; IBA
- arcB: enables, IDA PMID:1512197; IEA; IBA
- rcsD (RcsD phosphotransferase): enables, IBA
- kdpD: enables, IDA PMID:8276778; IDA PMID:9099740; IEA; IBA
- creC (sensory histidine kinase CreC): enables, IDA PMID:2228961; IEA
- phoR: enables, IDA PMID:2693738; IEA; IBA
- phoQ: enables, IMP PMID:10464230; IEA
- envZ: enables, IDA PMID:2558046; IDA PMID:2668953; IEA; IBA

Genes annotated directly: enables, IEA; IBA (6):
glnL zraS rcsC dpiB rstB btsS

GO term: phosphorelay sensor kinase activity
Catalysis of the phosphorylation of a histidine residue in response to detection of an extracellular signal such as a chemical ligand or change in environment, to initiate a change in cell state or activity. The two-component sensor is a histidine kinase that autophosphorylates a histidine residue in its active site. The phosphate is then transferred to an aspartate residue in a downstream response regulator, to trigger a response.
Identifier: GO:0000155
Parent terms: is a protein histidine kinase activity; is a molecular sensor activity
